Organism: Macaca mulatta
Source: Gene Ontology annotations
Aspect: biological process
Evidence codes: IBA biological aspect of ancestor; IEA electronic annotation

Genes annotated directly (1):
- THG1L (tRNA-histidine guanylyltransferase 1 like): involved in, IBA; IEA

Further genes annotated to more specific terms (12):
HSD17B10, POP1, POP4, POP5, POP7, PRORP, RPP14, RPP25L, RPP30, RPP38, RPP40, TRMT10C

GO term: tRNA 5'-end processing
The process in which the 5' end of a pre-tRNA molecule is converted to that of a mature tRNA.
Identifier: GO:0099116
Synonyms: tRNA 5' processing
Parent terms: is a RNA 5'-end processing; is a tRNA processing
Child terms with annotated genes: tRNA 5'-leader removal (10); mitochondrial tRNA 5'-end processing (3)
